Organism: Homo sapiens
Source: Enrichr library Enrichr Users Contributed Lists 2020
Set type: gene lists contributed by users
Resource: https://maayanlab.cloud/Enrichr

Genes (101):
APOL6 ATF3 B2M BCL3 BHLHE40 BIRC3 C1QTNF1 C1R C1S C3 CCL2 CCL20 CFB CMPK2 CSRNP1 CXCL1 CXCL2 CXCL3 CXCL5 CXCL6 DDX60 DTX3L DUSP1 EFNA1 EREG
GADD45B GBP1 GBP2 GBP3 HERC6 ICAM1 IER3 IFI44 IFI44L IFIH1 IFIT1 IFIT1B IFIT3 IFITM1 IFITM2 IFITM3 IL1A IL6 IRAK2 IRF1 IRF7 IRF9 ISG15 JUN JUNB
KDM6B KLF10 LCN2 MAFF MAP3K8 MX1 MX2 NCOA7 NEAT1 NFKB1 NFKB2 NFKBIA NFKBIZ NMI NNMT OAS1 OAS2 OAS3 OASL PARP12 PARP14 PARP9 PIM3 PMAIP1 PML
PPP1R15A PTGS2 RELB RND1 SAMD9L SAT1 SBNO2 SDC4 SEMA7A SERPINB8 SKIL SOCS3 SOD2 SP110 SP140 SP140L STAT1 TAP1 TGM2 TNFAIP2 TNFAIP3 TRIM21 UBE2L6 XAF1 ZC3H12A
ZFP36

Gene list: Consists of top 100 most frequent genes from all 26 sets extracted from 8 GEO studies
